# submucosa of ventral pelvic urethra of male

Organism: Mus musculus
Source: Alliance of Genome Resources curated wild-type expression
Aspect: anatomical structure

The submucosa of ventral pelvic urethra of male (TS:25-TS:28) is the mesenchymal layer located below the muscularis mucosa of pelvic urethra, between the muscularis mucosa and muscle layer of pelvic urethra, comprised of mesenchymal/fibroblastic cells. Marked by Foxf1a mRNA at E17. Can be distinguished from the lamina propria of pelvic urethra as it does not express Snai1 mRNA at E17.

Genes expressed here (32):
- Ilf3 (interleukin enhancer binding factor 3): (TS25, RNA in situ) PMID:21905163; (TS25, RNA in situ)
- Twist1 (twist basic helix-loop-helix transcription factor 1): (TS25, RNA in situ); (TS25, RNA in situ) PMID:21905163
- Dnmt1 (DNA methyltransferase 1): (TS26, RNA in situ)
- Twist2 (twist basic helix-loop-helix transcription factor 2): (TS25, RNA in situ) PMID:21905163; (TS25, RNA in situ)
- Etv1 (ets variant 1): (TS25, RNA in situ) PMID:21905163; (TS25, RNA in situ)
- Frzb (frizzled-related protein): (TS25, RNA in situ); (TS25, RNA in situ) PMID:21905163
- Snai2 (snail family zinc finger 2): (TS25, RNA in situ) PMID:21905163; (TS25, RNA in situ)
- Ror1 (receptor tyrosine kinase-like orphan receptor 1): (TS25, RNA in situ) PMID:21905163
- Foxf1 (forkhead box F1): (TS25, RNA in situ) PMID:21905163; (TS25, RNA in situ)
- Rnf187 (ring finger protein 187): (TS25, RNA in situ) PMID:21905163; (TS25, RNA in situ)
- Lef1 (lymphoid enhancer binding factor 1): (TS28, RNA in situ)
- Dnmt3b (DNA methyltransferase 3B): (TS28, RNA in situ); (TS26, RNA in situ)
- Pelo (pelota mRNA surveillance and ribosome rescue factor): (TS25, RNA in situ); (TS25, RNA in situ) PMID:21905163
- Rspo2 (R-spondin 2): (TS25, RNA in situ)
- Wnt5a (WNT family member 5A): (TS28, RNA in situ); (TS25, RNA in situ)
- Gata2 (GATA binding protein 2): (TS25, RNA in situ) PMID:21905163; (TS25, RNA in situ)
- Adgre1 (adhesion G protein-coupled receptor E1): (TS25, RNA in situ) PMID:21905163; (TS25, RNA in situ)
- Fzd7 (frizzled class receptor 7): (TS25, RNA in situ)
- Wnt3a (WNT family member 3A): (TS25, RNA in situ)
- Srd5a2 (steroid 5 alpha-reductase 2): (TS25, RNA in situ); (TS25, RNA in situ) PMID:21905163
- Kdm1a (lysine (K)-specific demethylase 1A): (TS27, RNA in situ); (TS28, RNA in situ)
- Ddr2 (discoidin domain receptor family, member 2): (TS25, RNA in situ); (TS25, RNA in situ) PMID:21905163
- Wnt2b (wingless-type MMTV integration siteWNT): (TS25, RNA in situ)
- Fgf10 (fibroblast growth factor 10): (TS25, RNA in situ) PMID:21905163; (TS25, RNA in situ)
- Wnt9a (WNT family member 9A): (TS25, RNA in situ)
- Snai1 (snail family zinc finger 1): (TS25, RNA in situ)
- Zeb2 (zinc finger E-box binding homeobox 2): (TS25, RNA in situ)
- Rspo4 (R-spondin 4): (TS25, RNA in situ); (TS28, RNA in situ)
- Wnt5b (WNT family member 5B): (TS28, RNA in situ); (TS25, RNA in situ)
- Wnt16 (WNT family member 16): (TS25, RNA in situ)
- Wnt11 (WNT family member 11): (TS25, RNA in situ)
- Dnmt3a (DNA methyltransferase 3A): (TS28, RNA in situ); (TS27, RNA in situ); 3 more

Identifier: EMAPA:32298
Parent terms: part of mesenchymal layer of ventral pelvic urethra of male; part of submucosa of pelvic urethra of male
